Disease: Oguchi disease-1
Species: Xenopus tropicalis
Database: Alliance of Genome Resources disease annotations
Description: A congenital stationary night blindness characterized by congenital static night blindness, a golden or gray-white discoloration of the fundus that disappears in the dark-adapted state and typically normal function of all other visual functions that has material basis in homozygous or compound heterozygous mutation in the SAG gene on chromosome 2q37.
Identifier: DOID:0110712
Synonyms: congenital stationary night blindness Oguchi type 1; CSNBO1
Parent terms: is a congenital stationary night blindness; is a autosomal recessive disease
Evidence codes: IEA electronic annotation

Associated genes (1):
- sag (S-antigen visual arrestin): implicated via orthology, IEA based on SAG (Hsa)
